Organism: Homo sapiens
Source: miEAA, NPInter mature

microRNAs (8):
- hsa-miR-324-3p
- hsa-miR-1197
- hsa-miR-340-5p
- hsa-miR-217-5p
- hsa-miR-519d-3p
- hsa-miR-106b-3p
- hsa-miR-20b-3p
- hsa-miR-106a-3p

microRNA set: RP13-820C6.2
